Set: Granulomatous disorder
Species: Homo sapiens
Database: Enrichr library DisGeNET
Set type: genes associated with a disease
Resource: https://www.disgenet.org

Genes (13):
CDR3, EOS, HLA-DPB1, IFNG, IL2, IL2RG, LTA, NOD2, PPARG, RAG1, TNF, TWIST1, WG
